Corticosterone Methyl Oxidase II Deficiency (CMO II)
Mus musculus, SMPDB, Enrichment Map gene sets

Identifier: SMP0000578
Note: members projected from human orthologs

Genes (11):
- Hsd3b6 (hydroxy-delta-5-steroid dehydrogenase, 3 beta- and steroid delta-isomerase 6)
- Hsd11b2 (hydroxysteroid 11-beta dehydrogenase 2)
- Cyp11b2 (cytochrome P450, family 11, subfamily b, polypeptide 2)
- Hsd11b1 (hydroxysteroid 11-beta dehydrogenase 1)
- Cyp11b1 (cytochrome P450, family 11, subfamily b, polypeptide 1)
- Akr1d1 (aldo-keto reductase family 1, member D1)
- Hsd3b1 (hydroxy-delta-5-steroid dehydrogenase, 3 beta- and steroid delta-isomerase 1)
- Cyp17a1 (cytochrome P450, family 17, subfamily a, polypeptide 1)
- Akr1c6 (aldo-keto reductase family 1, member C6)
- Cyp11a1 (cytochrome P450, family 11, subfamily a, polypeptide 1)
- Cyp21a1 (cytochrome P450, family 21, subfamily a, polypeptide 1)
